Set: PMC4432801-table 1.xls-up-Gene Symbol
Species: Homo sapiens
Database: Enrichr library Rummagene signatures
Study: PMC4432801
Set type: gene sets mined from supplementary tables of open-access papers
Resource: https://rummagene.com/

Labelled up (255):
ACSL4, AGBL3, AMOTL1, ARL14, ARMCX4, ATPSCKMT, ATXN1, BBOF1, BBS1, BECN1, BICD2, BMAL2, BMP5, BRD3OS, BTBD8, BTG3, C2CD2, CAND1, CARD10, CASP7, CBFA2T2, CDC14B, CDC14C, CDK14, CDS2,
CEP112, CEP128, CEP135, CEP20, CFAP184, CFAP300, CFAP36, CFAP43, CFAP70, CNTLN, COL5A1, CREBL2, CREBZF, CT45A1, CT45A10, CT45A2, CT45A3, CT45A5, CT45A6, CT45A7, CT45A8, CT45A9, CXCL5, CXCL6, CYP1B1,
DACH1, DCP2, DDHD1, DENR, DGKE, DLG1, DNAI3, DNAI7, DNAJC3, DPYD, DRC9, DSC3, DYNLRB2, EFHC1, EGF, EIF4A2, ELP1, EMC6, EMILIN2, ENC1, ENTPD4, EPHA5, EPHB1, EPM2AIP1, ERBB4,
ERLIN2, EWSR1, EXO5, FARSB, FAT4, FBXO9, FGF18, FKRP, FLRT2, FNBP1, FOXP2, FSIP1, FUT4, FYRD1, G3BP2, GAD1, GANAB, GAP43, GGA1, GLE1, GOLGA2, GPATCH2, GPM6A, GREM1, GXYLT1,
HABP4, HNRNPD, HOGA1, HS2ST1, HSDL2, ICMT, INTS4, INTU, ITGB8, JMJD1C, JMY, KDM2A, KIAA1217, KIF9, KLHDC10, KRABD5, KRR1, LCOR, MAGI2, MAP2, MAPK6, MBD4, MBD5, MCRIP2, ME1,
MED11, MEOX1, MESD, METTL3, MORF4L2, MSRB3, MTM1, N4BP2L2, NAPEPLD, NES, NFIB, NIBAN1, NLK, NME5, NMNAT1, NOLC1, NSMCE4A, NUDCD3, NUP58, ODAD4, OGA, OGFR, OGT, OTUD3, PAPSS2,
PCBD2, PCDH10, PCDH7, PCDH9, PCNX3, PDCD5, PDE4DIP, PDK4, PGM2L1, PHACTR2, PHF10, PHLDA1, PIPOX, PKIB, PLEKHB2, POLR2D, PPM1A, PRKAA2, PRPF38B, PRSS23, PSPC1, PSPH, QKI, RAB39B, RBM15,
RIT1, ROBO2, RPGRIP1L, RSPH1, RSRP1, SCN2A, SESN3, SETD7, SLC30A1, SLC33A1, SMARCC2, SMARCE1, SOBP, SPATA17, SRGAP2, ST6GALNAC5, STAU2, STX12, SULF1, SYNM, TAF15, TANC1, TBC1D9, TCF3, TDO2,
TFPI, TGFB2, TGFBI, TMEM163, TMX3, TOMM22, TPK1, TPM4, TRAF3, TRAK1, TRMT13, TTC9C, TUFT1, TUT4, TVP23B, TVP23C, TVP23C-CDRT4, UBE3A, WBP4, WDR19, WDR35, ZDHHC21, ZFP90, ZFYVE21, ZKSCAN1,
ZNF107, ZNF117, ZNF208, ZNF267, ZNF354A, ZNF486, ZNF490, ZNF506, ZNF595, ZNF605, ZNF629, ZNF652, ZNF664, ZNF679, ZNF708, ZNF716, ZNF718, ZNF722, ZNF726, ZNF728, ZNF729, ZNF732, ZNF735, ZNF791, ZNF880,
ZNF90, ZNF91, ZNF99, ZSCAN29, ZW10
